Relations of Homo sapiens OR2A4 in curated interaction databases, through Pathway Commons

OR2A4 interacts with A2M (BioGRID) [PMID 33961781]; A2ML1 (BioGRID) [PMID 33961781]; ACADVL (BioGRID) [PMID 33961781]; ACOX1 (BioGRID) [PMID 33961781]; ACP3 (BioGRID) [PMID 33961781]; ACP7 (BioGRID) [PMID 33961781]; AKR1B10 (BioGRID) [PMID 33961781]; ALDH1A1 (BioGRID) [PMID 33961781]; ALDH1A3 (BioGRID) [PMID 33961781]; ALDH3A1 (BioGRID) [PMID 33961781]; ALDH4A1 (BioGRID) [PMID 33961781]; ALOX12B (BioGRID) [PMID 33961781]; ANXA1 (BioGRID) [PMID 33961781]; ANXA8 (BioGRID) [PMID 33961781]; ANXA9 (BioGRID) [PMID 33961781]; ARG1 (BioGRID) [PMID 33961781]; ARHGEF10L (BioGRID) [PMID 33961781]; ARSF (BioGRID) [PMID 33961781]; BLVRB (BioGRID) [PMID 33961781]; C3 (BioGRID) [PMID 33961781]; CALML3 (BioGRID) [PMID 33961781]; CALML5 (BioGRID) [PMID 33961781]; CAPG (BioGRID) [PMID 33961781]; CAPN1 (BioGRID) [PMID 33961781]; CAPNS2 (BioGRID) [PMID 33961781].
OR2A4 interacts with CASP14 (BioGRID) [PMID 33961781]; CERS3 (BioGRID) [PMID 33961781]; CLIP1 (BioGRID) [PMID 33961781]; CPA4 (BioGRID) [PMID 33961781]; CRABP2 (BioGRID) [PMID 33961781]; CYB5R2 (BioGRID) [PMID 33961781]; CYP4F22 (BioGRID) [PMID 33961781]; DCX (BioGRID) [PMID 33961781]; DHRS9 (BioGRID) [PMID 33961781]; DSG1 (BioGRID) [PMID 33961781]; EML2 (BioGRID) [PMID 33961781]; ENDOU (BioGRID) [PMID 33961781]; EPPK1 (BioGRID) [PMID 33961781]; EPS8L1 (BioGRID) [PMID 33961781]; EPS8L2 (BioGRID) [PMID 33961781]; EVPL (BioGRID) [PMID 33961781]; FAM83H (BioGRID) [PMID 33961781]; FCHSD1 (BioGRID) [PMID 33961781]; FGA (BioGRID) [PMID 33961781]; FGG (BioGRID) [PMID 33961781]; FLG (BioGRID) [PMID 33961781]; GAN (BioGRID) [PMID 33961781]; GDA (BioGRID) [PMID 33961781]; GFUS (BioGRID) [PMID 33961781]; GLRX (BioGRID) [PMID 33961781].
OR2A4 interacts with GLUL (BioGRID) [PMID 33961781]; GM2A (BioGRID) [PMID 33961781]; GSDMA (BioGRID) [PMID 33961781]; GSN (BioGRID) [PMID 33961781]; HAL (BioGRID) [PMID 33961781]; HEPHL1 (BioGRID) [PMID 33961781]; HMGCS1 (BioGRID) [PMID 33961781]; HMOX1 (BioGRID) [PMID 33961781]; HPGD (BioGRID) [PMID 33961781]; HPSE (BioGRID) [PMID 33961781]; IDH2 (BioGRID) [PMID 33961781]; IGHM (BioGRID) [PMID 33961781]; IGLL5 (BioGRID) [PMID 33961781]; IL1RN (BioGRID) [PMID 33961781]; IL36A (BioGRID) [PMID 33961781]; IL36G (BioGRID) [PMID 33961781]; IL36RN (BioGRID) [PMID 33961781]; ITPKC (BioGRID) [PMID 33961781]; IVL (BioGRID) [PMID 33961781]; JUP (BioGRID) [PMID 33961781]; KCTD4 (BioGRID) [PMID 33961781]; KLK10 (BioGRID) [PMID 33961781]; KLK6 (BioGRID) [PMID 33961781]; LCN2 (BioGRID) [PMID 33961781]; LCP1 (BioGRID) [PMID 33961781].
OR2A4 interacts with LGALS7 (BioGRID) [PMID 33961781]; LGALS7B (BioGRID) [PMID 33961781]; LYPLA1 (BioGRID) [PMID 33961781]; MACROH2A1 (BioGRID) [PMID 33961781]; ME1 (BioGRID) [PMID 33961781]; NAGK (BioGRID) [PMID 33961781]; NAPRT (BioGRID) [PMID 33961781]; NARS1 (BioGRID) [PMID 33961781]; NDRG1 (BioGRID) [PMID 33961781]; NDRG2 (BioGRID) [PMID 33961781]; NEU2 (BioGRID) [PMID 33961781]; NIBAN2 (BioGRID) [PMID 33961781]; NT5C3A (BioGRID) [PMID 33961781]; OXSR1 (BioGRID) [PMID 33961781]; PGM2 (BioGRID) [PMID 33961781]; PKP1 (BioGRID) [PMID 33961781]; PKP3 (BioGRID) [PMID 33961781]; PLA2G4B (BioGRID) [PMID 33961781]; PLA2G4D (BioGRID) [PMID 33961781]; PLEC (BioGRID) [PMID 33961781]; POF1B (BioGRID) [PMID 33961781]; PPL (BioGRID) [PMID 33961781]; PPP2R5A (BioGRID) [PMID 33961781]; PPP2R5B (BioGRID) [PMID 33961781]; PPP2R5C (BioGRID) [PMID 33961781].
OR2A4 interacts with PREP (BioGRID) [PMID 33961781]; PSMB8 (BioGRID) [PMID 33961781]; PSMD10 (BioGRID) [PMID 33961781]; PTK6 (BioGRID) [PMID 33961781]; PYCARD (BioGRID) [PMID 33961781]; QDPR (BioGRID) [PMID 33961781]; QSOX1 (BioGRID) [PMID 33961781]; RAB25 (BioGRID) [PMID 33961781]; RAB5B (BioGRID) [PMID 33961781]; RBP1 (BioGRID) [PMID 33961781]; RDH12 (BioGRID) [PMID 33961781]; RNASE7 (BioGRID) [PMID 33961781]; RPL36AL (BioGRID) [PMID 33961781]; S100A7 (BioGRID) [PMID 33961781]; S100A7A (BioGRID) [PMID 33961781]; S100A8 (BioGRID) [PMID 33961781]; S100A9 (BioGRID) [PMID 33961781]; S100P (BioGRID) [PMID 33961781]; SBSN (BioGRID) [PMID 33961781]; SCEL (BioGRID) [PMID 33961781]; SDR9C7 (BioGRID) [PMID 33961781]; SERPINA3 (BioGRID) [PMID 33961781]; SERPINB1 (BioGRID) [PMID 33961781]; SERPINB13 (BioGRID) [PMID 33961781]; SERPINB2 (BioGRID) [PMID 33961781].
OR2A4 interacts with SERPINB3 (BioGRID) [PMID 33961781]; SERPINB4 (BioGRID) [PMID 33961781]; SERPINB5 (BioGRID) [PMID 33961781]; SERPINB7 (BioGRID) [PMID 33961781]; SERPINB8 (BioGRID) [PMID 33961781]; SMPD3 (BioGRID) [PMID 33961781]; SQOR (BioGRID) [PMID 33961781]; STAT3 (BioGRID) [PMID 33961781]; SULT2B1 (BioGRID) [PMID 33961781]; TGM1 (BioGRID) [PMID 33961781]; TMEM40 (BioGRID) [PMID 33961781]; TPRG1 (BioGRID) [PMID 33961781]; TREX2 (BioGRID) [PMID 33961781]; TRIM25 (BioGRID) [PMID 33961781]; TRIM29 (BioGRID) [PMID 33961781]; TYMP (BioGRID) [PMID 33961781]; UBAC2 (BioGRID) [PMID 33961781]; UBL3 (BioGRID) [PMID 33961781]; UPP1 (BioGRID) [PMID 33961781]; ZNF185 (BioGRID) [PMID 33961781].